Organism: Mus musculus
Source: miEAA, miRWalk GO mature

microRNAs (10):
- mmu-miR-324-3p
- mmu-miR-362-5p
- mmu-miR-149-5p
- mmu-miR-7b-5p
- mmu-miR-340-5p
- mmu-miR-541-5p
- mmu-miR-223-3p
- mmu-miR-301b-3p
- mmu-miR-297a-5p
- mmu-miR-758-3p

microRNA set: GO0007274 neuromuscular synaptic transmission
